# Phb2 (prohibitin 2)

Organism: Mus musculus
Source: RegNetwork

Targets (11):
Atad3a, C1qbp, Dlg4, Emg1, Grin2b, Hdac1, Invs, Mef2c, Myod1, Pecr, Ywhab
